# Cachexia

Organism: Rattus norvegicus
Source: Rat Genome Database disease ontology annotations
Evidence codes: IDA direct assay; IEP expression pattern; IMP mutant phenotype; ISO sequence orthology

General ill health, malnutrition, and weight loss, usually associated with chronic disease.

Genes annotated directly (35):
- Atp2a1 (ATPase sarcoplasmic/endoplasmic reticulum Ca2+ transporting 1): IEP PMID:23200745
- Atp2a2 (ATPase sarcoplasmic/endoplasmic reticulum Ca2+ transporting 2): IEP PMID:23200745
- Azgp1 (alpha-2-glycoprotein 1, zinc-binding): ISO PMID:21245862
- Bard1 (BRCA1 associated RING domain 1): IEP PMID:16685375
- Cd27 (CD27 molecule): ISO from CTD PMID:17878525
- Cdh6 (cadherin 6): ISO from CTD PMID:17878525
- Cebpb (CCAAT/enhancer binding protein beta): treatment, ISO PMID:27122162
- Coq7 (coenzyme Q7, hydroxylase): susceptibility, ISO PMID:23166727
- Ddx42 (DEAD-box helicase 42): IEP PMID:14718385; ISO PMID:14718385
- Gdf15 (growth differentiation factor 15): ISO from CTD PMID:30782979
- Ghrl (ghrelin and obestatin prepropeptide): ISO PMID:12576449; ISO from CTD PMID:17347304
- Igf1 (insulin-like growth factor 1): ISO from CTD PMID:30782979
- Il1b (interleukin 1 beta): IDA PMID:15005009
- Il1rn (interleukin 1 receptor antagonist): IDA PMID:15005009
- Il6 (interleukin 6): IEP PMID:9110147; ISO from CTD PMID:17878525
- Jak2 (Janus kinase 2): treatment, ISO PMID:28489606
- Lpin1 (lipin 1): IEP PMID:14718385
- Lta (lymphotoxin alpha): susceptibility, ISO PMID:18953879
- Map3k7 (mitogen activated protein kinase kinase kinase 7): treatment, IMP PMID:30554141
- Mc4r (melanocortin 4 receptor): ISO PMID:20371568
- Mefv (MEFV innate immunity regulator, pyrin): ISO from ClinVar PMID:10090880
- Mstn (myostatin): IEP PMID:18578694
- Myd88 (MYD88, innate immune signal transduction adaptor): ameliorates, ISO PMID:31138662
- Nalcn (sodium leak channel, non-selective): ISO from ClinVar PMID:26923739
- Parl (presenilin associated, rhomboid-like): ISO PMID:16839884
- Ppara (peroxisome proliferator activated receptor alpha): ISO PMID:17459894
- Ptgs2 (prostaglandin-endoperoxide synthase 2): ISO from CTD PMID:17878525
- Pthlh (parathyroid hormone-like hormone): ISO from CTD PMID:17878525
- Slc25a4 (solute carrier family 25 member 4): IEP PMID:23200745
- Tfam (transcription factor A, mitochondrial): ISO PMID:17459894
- Tgfb1 (transforming growth factor, beta 1): ISO PMID:2054795
- Tnf (tumor necrosis factor): IEP PMID:16077938; ISO from CTD PMID:17878525
- Tnfrsf1a (TNF receptor superfamily member 1A): IEP PMID:16077938; ISO from CTD PMID:18801959
- Tymp (thymidine phosphorylase): ISO from ClinVar PMID:15781193
- Zfp36 (zinc finger protein 36): ISO from CTD PMID:12756304

Identifier: DOID:9007346
Parent terms: is a Emaciation
